Factor: Ada2b (transcriptional Adaptor 2b) (part 1 of 2)
Species: Drosophila melanogaster
Database: GTRD 18.06
Method: at least one ChIP-seq meta-cluster of the factor in the promoter, -1000 to +100 bp from the transcription start site

Bound genes (3404):
14-3-3epsilon, 4E-T, a, Abcd1, Abcd3, abd-A, Abd-B, Abl, Abp1, abs, Ac13E, Acbp1, Ace, ACOX1, Acox3, Acsl, Acsx1R, Acsx2, Act42A, Act87E, Actbeta, Actn, Actn3, ACXD, Ada,
Adar, Adf1, Adgf-A, Adgf-A2, AdipoR, Adk2, Adss, Ae2, Afg3l2, Afti, AGBE, AGO1, Agpat1, Agpat4, agt, AIMP1, Ak6, Akap200, Akt, Alas, alc, Ald1, Aldh-III, Alg-2, Alg1,
Alg3, Alh, alien, AlkB, Alp1, Alp12, alph, alpha-Cat, alpha-Man-Ia, alpha-Man-Ib, alpha-Man-IIb, alphaSnap, alphaTub84B, Alr, alt, Amph, AMPKalpha, ana3, Ank, Ank2, anne, Ant2, AnxB11, AnxB9, aop,
aos, AP-2alpha, Apc, aph-1, aPKC, apolpp, Apoltp, app, Appl, Aprt, Aps, apt, Arc1, ArfGAP3, Arfip, Arfrp1, Argk1, Argk2, Arl1, Arl2, Arl4, Arms, Arp1, Arp3, Arpc2,
Arpc5, arr, Art4, Art7, arx, Asap, Asator, ash1, asl, Asph, ASPP, AspRS, asRNA:CR42547, asRNA:CR42860, asRNA:CR42871, asRNA:CR43425, asRNA:CR43470, asRNA:CR43629, asRNA:CR43809, asRNA:CR43833, asRNA:CR43933, asRNA:CR43948, asRNA:CR44019, asRNA:CR44031, asRNA:CR44169,
asRNA:CR44293, asRNA:CR44843, asRNA:CR44989, asRNA:CR44996, asRNA:CR45008, asRNA:CR45009, asRNA:CR45028, asRNA:CR45121, asRNA:CR45135, asRNA:CR45142, asRNA:CR45257, asRNA:CR45330, asRNA:CR45341, asRNA:CR45481, asRNA:CR45612, asRNA:CR45891, asRNA:CR45895, asRNA:CR46005, asRNA:CR46082, asRNA:CR46263, ast, Asx, Atat, Atet, Atf3,
Atg1, Atg13, Atg18b, Atg2, Atg4b, Atg5, Atg6, Atg8a, atms, atos, Atox1, ATP8A, Atpalpha, ATPsynB, ATPsynbeta, ATPsynC, ATPsynD, ATPsynE, ATPsynF, ATPsynG, ATPsyngamma, ATPsynO, AttD, Atx2, aus,
aux, ave, Axn, Axs, Axud1, B4, B52, bab2, babo, babos, Bacc, baf, Baldspot, ball, bam, bark, baz, bbc, bbx, BCAS2, Bcat, bcd, BCL7-like, bcn92, bdg,
be, beag, beat-Ia, beat-IIIc, bel, ben, Bet1, Bet3, beta-Man, beta-PheRS, betaCOP, betaTub56D, betaTub97EF, Bgb, bib, bic, BicD, Bicra, bif, Bin1, bin3, Bka, blot, bmm, bnb,
BNIP3, bnl, boca, bocks, BOD1, boi, bol, bon, Boot, BORCS6, BORCS7, brat, brk, brm, Brr2, brwl, bsf, Bsg, bt, BTBD9, BtbVII, BthD, Btk, btsz, Bub1,
BubR1, Buffy, bug, BuGZ, bun, bves, bwa, Bx, Bx42, by, bys, c11.1, c12.1, c12.2, C3G, ca, Ca-Ma2d, cact, Cad87A, CadN, Cadps, Caf1-105, Caf1-180, CAHbeta, cal1,
CalpA, Calr, Cam, CaMKII, cana, Caper, Capr, CASK, CBP, cbt, Ccdc114, Ccdc85, CCHa1-R, CCKLR-17D3, CCT1, CCT2, CCT5, CCT8, CD98hc, Cdc14, Cdc27, Cdc42, Cdc6, Cdep, CdGAPr,
cdi, Cdk1, Cdk12, Cdk2, CDK2AP1, cdm, Cds, ced-6, Cerk, Cf2, Cftr, cg, CG10011, CG10026, CG10038, CG10098, CG10139, CG10140, CG10171, CG10177, CG10232, CG10283, CG10286, CG10321, CG10332,
CG10336, CG10353, CG10366, CG10395, CG10405, CG10413, CG10417, CG10418, CG10445, CG10462, CG10465, CG10466, CG10479, CG10494, CG10512, CG10516, CG10565, CG10581, CG10600, CG10602, CG10654, CG10663, CG10710, CG10731, CG10738,
CG1074, CG10864, CG10874, CG10898, CG10948, CG10949, CG1103, CG11030, CG11034, CG11050, CG11076, CG11110, CG11180, CG11247, CG11263, CG11360, CG11362, CG11367, CG1142, CG11444, CG11456, CG11523, CG11586, CG11593, CG11597,
CG11608, CG11617, CG11638, CG11658, CG11686, CG11695, CG11699, CG11714, CG1172, CG11737, CG11756, CG11777, CG11839, CG11882, CG11885, CG11964, CG11980, CG12010, CG12025, CG12054, CG12075, CG12081, CG12093, CG12112, CG12121,
CG12159, CG12194, CG12213, CG12236, CG12237, CG12290, CG1239, CG12391, CG12535, CG12617, CG12698, CG12708, CG12730, CG12769, CG12848, CG12849, CG12851, CG12863, CG12895, CG12910, CG12929, CG12935, CG12974, CG12986, CG13004,
CG13014, CG13029, CG13085, CG13086, CG13096, CG13124, CG13148, CG1316, CG1317, CG13185, CG13192, CG13293, CG13334, CG13339, CG13365, CG13380, CG13398, CG13430, CG1344, CG13445, CG13465, CG13484, CG13501, CG13506, CG13531,
CG1354, CG13560, CG13599, CG1360, CG13609, CG13625, CG13630, CG13631, CG13689, CG13690, CG13692, CG13707, CG13760, CG13784, CG13806, CG13868, CG13893, CG13894, CG13896, CG13912, CG13917, CG13949, CG13955, CG14036, CG14043,
CG14053, CG14109, CG14135, CG1416, CG14186, CG14200, CG14207, CG14244, CG14312, CG14321, CG14322, CG14324, CG14326, CG14339, CG14352, CG1440, CG14408, CG14411, CG14414, CG14435, CG14450, CG14464, CG14478, CG14610, CG14629,
CG14641, CG14645, CG14647, CG14650, CG14687, CG14710, CG14757, CG14762, CG14764, CG14767, CG14795, CG1486, CG14860, CG14893, CG14903, CG1492, CG14937, CG14965, CG14971, CG14990, CG15025, CG15120, CG15160, CG15211, CG15213,
CG15279, CG1532, CG15356, CG15362, CG15390, CG15404, CG15435, CG15445, CG15465, CG15482, CG15514, CG15517, CG15528, CG15536, CG15561, CG15601, CG15715, CG15717, CG15747, CG1575, CG15771, CG15814, CG15877, CG15908, CG1607,
CG1628, CG1637, CG1648, CG1677, CG16888, CG16903, CG16972, CG16974, CG17002, CG17032, CG17059, CG17065, CG17068, CG17078, CG17219, CG17230, CG17271, CG17292, CG17327, CG17328, CG1738, CG17486, CG17490, CG17528, CG17544,
CG17574, CG17625, CG17646, CG17660, CG17681, CG17683, CG17721, CG17734, CG17746, CG17855, CG17883, CG17977, CG18081, CG1812, CG18259, CG18304, CG18343, CG18508, CG18528, CG18659, CG18661, CG18766, CG18809, CG1910, CG1943,
CG1998, CG2006, CG2059, CG2082, CG2116, CG2182, CG2211, CG2225, CG2246, CG2310, CG2321, CG2519, CG2611, CG2656, CG2691, CG2698, CG2701, CG2712, CG2765, CG2790, CG2865, CG2889, CG2906, CG2909, CG2921,
CG2924, CG2991, CG2993, CG30015, CG30020, CG3008, CG3009, CG30099, CG30103, CG30122, CG30156, CG30159, CG3021, CG30289, CG30291, CG30349, CG3036, CG3038, CG30380, CG30389, CG30394, CG3040, CG30428, CG30460, CG3061,
CG3085, CG3097, CG31021, CG31038, CG3104, CG31041, CG31064, CG3107, CG31100, CG31125, CG31141, CG31145, CG31211, CG31223, CG31279, CG31368, CG31493, CG31516, CG31522, CG31626, CG31637, CG31689, CG31710, CG31729, CG31776,
CG31789, CG31798, CG31886, CG31928, CG3198, CG31998, CG32022, CG32066, CG32085, CG32100, CG32107, CG32147, CG32202, CG32221, CG32313, CG32333, CG32369, CG32409, CG32425, CG32428, CG32452, CG32486, CG3251, CG3253, CG32767,
CG32812, CG32813, CG32814, CG32982, CG33017, CG33062, CG33111, CG33143, CG33155, CG33169, CG33170, CG33177, CG33203, CG33217, CG33228, CG33229, CG33272, CG3337, CG33453, CG33465, CG33494, CG3358, CG33626, CG33632, CG33635,
CG33672, CG33679, CG33725, CG33770, CG33932, CG33958, CG34001, CG34015, CG34021, CG34033, CG34039, CG34054, CG3407, CG34132, CG34133, CG34150, CG3420, CG34253, CG34288, CG34290, CG34299, CG34308, CG34315, CG34345, CG34347,
CG34348, CG3436, CG34376, CG34417, CG3500, CG3548, CG3556, CG3609, CG3625, CG3626, CG3630, CG3631, CG3638, CG3651, CG3662, CG3698, CG3719, CG3776, CG3808, CG3847, CG3862, CG3894, CG3902, CG3909, CG3918,
CG40045, CG40191, CG4022, CG40228, CG4041, CG4049, CG4080, CG41128, CG4119, CG41378, CG4174, CG4199, CG42238, CG42240, CG42268, CG42327, CG42340, CG42353, CG4238, CG4239, CG42495, CG42496, CG42497, CG42507, CG42535,
CG42553, CG42568, CG42637, CG42680, CG42699, CG42724, CG4278, CG42788, CG42806, CG42832, CG4291, CG4293, CG4294, CG4297, CG43066, CG43072, CG43078, CG43102, CG43163, CG43293, CG4338, CG4360, CG4364, CG43658, CG43736,
CG43739, CG43759, CG43783, CG43796, CG43844, CG43954, CG44088, CG44194, CG44249, CG44286, CG44325, CG4455, CG44838, CG4502, CG45085, CG45086, CG45087, CG45088, CG45092, CG45263, CG4630, CG46306, CG46307, CG46309, CG46311,
CG46312, CG46315, CG46321, CG4646, CG4678, CG4730, CG4733, CG4768, CG4806, CG4820, CG4853, CG4860, CG4927, CG4945, CG4949, CG4970, CG4984, CG4995, CG5001, CG5004, CG5039, CG5056, CG5065, CG5068, CG5080,
CG5087, CG5114, CG5131, CG5149, CG5177, CG5180, CG5214, CG5273, CG5276, CG5346, CG5359, CG5381, CG5412, CG5439, CG5445, CG5455, CG5500, CG5510, CG5515, CG5532, CG5569, CG5674, CG5676, CG5707, CG5819,
CG5823, CG5828, CG5877, CG5913, CG5946, CG5953, CG5986, CG5989, CG6006, CG6023, CG6040, CG6051, CG6073, CG6094, CG6191, CG6225, CG6282, CG6294, CG6299, CG6333, CG6345, CG6356, CG6420, CG6421, CG6424,
CG6425, CG6428, CG6429, CG6465, CG6470, CG6479, CG6511, CG6583, CG6592, CG6602, CG6621, CG6650, CG6664, CG6685, CG6693, CG6695, CG6707, CG6729, CG6770, CG6785, CG6788, CG6791, CG6833, CG6843, CG6867,
CG6878, CG6885, CG6891, CG6928, CG6959, CG6962, CG6966, CG6983, CG7011, CG7029, CG7115, CG7120, CG7130, CG7139, CG7148, CG7156, CG7215, CG7227, CG7272, CG7326, CG7386, CG7430, CG7458, CG7483, CG7484,
CG7509, CG7518, CG7523, CG7544, CG7546, CG7655, CG7656, CG7692, CG7694, CG7702, CG7707, CG7728, CG7737, CG7744, CG7785, CG7789, CG7824, CG7879, CG7881, CG7943, CG7985, CG7987, CG8003, CG8026, CG8034,
CG8036, CG8064, CG8066, CG8089, CG8132, CG8142, CG8173, CG8176, CG8180, CG8195, CG8249, CG8281, CG8298, CG8306, CG8312, CG8323, CG8366, CG8414, CG8468, CG8490, CG8500, CG8531, CG8569, CG8611, CG8613,
CG8617, CG8635, CG8642, CG8671, CG8675, CG8677, CG8679, CG8765, CG8788, CG8818, CG8837, CG8839, CG8861, CG8908, CG8927, CG8993, CG9003, CG9018, CG9030, CG9044, CG9084, CG9098, CG9107, CG9154, CG9171,
CG9175, CG9281, CG9300, CG9304, CG9328, CG9331, CG9344, CG9380, CG9399, CG9410, CG9416, CG9515, CG9577, CG9626, CG9630, CG9674, CG9727, CG9743, CG9752, CG9775, CG9776, CG9801, CG9839, CG9849, CG9853,
CG9875, CG9896, CG9902, CG9919, CG9951, CG9988, CG9992, Chchd2, Chchd3, Chd3, CheA56a, CheB42c, CheB93a, CheB93b, cher, Chi, chic, chico, chif, chinmo, chk, chm, chn, Chpf, Chrac-14,
Chrac-16, Chro, Chsy, cib, cic, cindr, Cip4, Cirl, Ciz1, ck, CkIalpha, CkIIalpha, CkIIalpha-i3, ckn, Cks30A, Clamp, Claspin, Clic, CLIP-190, Cln7, ClpP, cmb, cmet, CNBP, cnc,
cni, cnn, cno, Cnx99A, Col4a1, colt, comm, Con, conv, Coq2, cora, corn, coro, Cortactin, corto, cos, COX5B, COX6B, COX7A, COX7AL2, COX8, Cp190, cpa, Cpes, cpo,
Cpr, Cpsf160, CR33222, CR43142, CR43158, CR44003, CR44383, CR45315, CR45716, crc, CrebB, Creld, Crk, crok, crol, crp, Csk, CSN3, CSN6, CSN8, Csp, csw, ct, cta, Ctl2,
ctp, Ctr9, CtsF, CtsL1, CtsL4, cue, cuff, Cul1, Cul4, Cul5, cv-2, cwo, CycA, CycB, CycD, CycE, CycG, CycK, CycT, Cyfip, CYLD, Cyp1, cyp33, Cyp40, Cyp6a16,
cype, Cypl, cyr, Cys, Cyt-b5, Cyt-c1, D1, D12, D19A, D19B, d4, da, DAAM, Dab, dachs, dah, dally, dap, Dap160, DAT, Daxx, dbo, Dbp80, dco, DCP2,
DCTN3-p24, Dd, Deaf1, del, Delta, Den1, Df31, Dg, Dgk, dgo, Dgp-1, dgt1, dgt3, Dh44-R2, Dhc36C, Dhc64C, Dhdds, Dhit, Dhpr, Dhps, Dhx15, dia, Diap1, Diap2, Dic1,
Diedel, dikar, DIP-epsilon, DIP1, DIP2, Dis3, disco, disco-r, dj-1beta, Dlc90F, Dlg5, Dlic, Dll, dlp, dmpd, dmrt93B, dmt, Dmtn, DnaJ-1, DnaJ-60, DnaJ-H, dnc, dnr1, dnt, Doa,
dob, dock, dod, Dok, dom, DopEcR, Dora, Dp, Dp1, DPCoAC, Dph2, Dph4, Dpit47, Dpm3, dpr10, dpr2, Dr, Drat, dre4, drl, drn, Dronc, drongo, drosha, Drp1,
drpr, Drsl6, Dscam1, dsd, dsh, Dtg, Duba, DUBAI, Duox, dup, dx, Dyb, Dyrk2, Dyrk3, E(bx), E(Pc), e(r), E(spl)m3-HLH, E(spl)m7-HLH, E(spl)mbeta-HLH, e(y)2, e(y)3, E23, E2f1, Eaf,
Eaf6, eag, eas, Eb1, ebi, ec, ecd, EcR, Edem2, Edg84A, edl, EDTP, eEF1alpha1, eEF1beta, eEF1delta, eEF1gamma, eEF2, eEF5, Efa6, eff, Egfr, egl, Eglp1, Eglp4, egr,
Eh, eIF1, eIF2A, eIF2Bdelta, eIF2Bepsilon, eIF3a, eIF3c, eIF3d1, eIF3m, eIF4A, eIF4B, eIF4E1, eIF4G2, eIF4H1, eIF5, eIF6, Eip63E, Eip75B, elav, Elp1, Elp2, Elp6, Elys, emb, emc,
EMC2B, EMC5, EMC6, ena, EndoGI, endos, enok, Ent1, Ent2, Eo, Eogt, Eph, Ephrin, epsilonCOP, Ercc1, eRF1, Ero1L, ERp60, esc, Esyt2, Etfb, ETHR, eve, Evi5, exd,
Exn, ey, fal, FAM21, Fam92, Fancm, fand, Fas1, Fas2, Fas3, FASN1, Fatp1, fax, FBgn0001981, FBgn0003328, FBgn0004364, FBgn0014002, FBgn0015393, FBgn0022772, FBgn0025683, FBgn0026370, FBgn0028974, FBgn0029082, FBgn0030170, FBgn0031821,
FBgn0032361, FBgn0033465, FBgn0035707, FBgn0035987, FBgn0036998, FBgn0037010, FBgn0037636, FBgn0037645, FBgn0038421, FBgn0039177, FBgn0039450, FBgn0039959, FBgn0058178, FBgn0082953, FBgn0259234, FBgn0259700, FBgn0259979, FBgn0260441, FBgn0261014, FBgn0261353, FBgn0261381, FBgn0262511, FBgn0263039, FBgn0264751, FBgn0265180,
FBgn0265191, FBgn0265434, FBgn0267912, fbp, Fbxl7, Fem-1, fend, feo, FER, Fer1HCH, Fer2LCH, Fer3, Fhos, Fib, Fibp, Fign, Fim, Fis1, Fkbp12, Fkbp14, Fkbp39, Fkbp59, fl(2)d, FLASH, flfl,
Fmr1, FMRFaR, fne, foi, fok, for, FoxK, fra, frac, fray, frj, Frl, frtz, Fs, fs(1)h, fs(1)K10, fs(1)N, fs(1)Yb, Fs(2)Ket, Fsn, Fuca, FucT6, Fur1, fwd, fy,
fz, fz2, fz3, fzy, g, G9a, Gadd45, Gale, galene, Galk, Galphai, Galphao, Galphaq, Gapdh2, GatB, gbb, Gbeta13F, Gbeta76C, Gbs-70E, GC1, gcl, Gclc, Gclm, GCS1, GCS2alpha,
GCS2beta, Gdap2, Gdh, gdl, gdl-ORF39, GEFmeso, gek, geminin, Gen, Gfat2, Gga, Ggamma1, Girdin, gish, Git, Gk2, GLaz, GlcAT-S, GlcT, glec, Gli, GlnRS, Glut4EF, Glyp, Glys,
Gmap, Gmppb, Gnf1, Gnptab, goe, gol, Golgin97, Gorab, Gp150, Gp93, Gpat4, Gpdh1, gpp, Gprk1, Gprk2, Graf, grh, Grip, Grip91, grnd, gro, Grp170, grsm, Grx3, Gs1,
GstD1, GstD11, GstE12, GstO1, GstT4, Gtpx, gudu, Gug, gukh, gus, gw, Gyc76C, Gyf, H, Hacd2, Hacl, Hakai, hang, Haspin, hay, HBS1, Hcf, HDAC1, Hecw, heix,
Hel89B, heph, HERC2, Herc4, Herp, Hers, Hex-A, hfp, Hibch, hid, HINT1, Hipk, His-Psi:CR33805, His2A:CG33865, His2Av, His3.3A, His3.3B, His4r, HisCl1, HisRS, hiw, hlk, Hmbs, Hmgcr, HmgD,
Hmgs, HmgZ, Hml, Hmt4-20, hng1, hng2, how, HP1D3csd, HP5, hpo, hppy, HPS4, Hr3, Hr39, Hr4, Hr78, Hr96, Hrb87F, Hrb98DE, hrm, Hrs, hry, Hs6st, Hsc70-3, Hsc70-4,
Hsc70-5, Hsp110, Hsp27, Hsp60A, Hsp68, Hsp83, hth, htk, htl, HtrA2, hts, hwt, hyd, Hydr1, Hydr2, Hyls1, I-2, icln, ics, Ide, Idh3b, if, ifc, IFT52, Ilk,
IM18, imd, Imp, ImpL2, inaE, inc, Indy, Ing3, INPP5E, InR, IntS11, IntS14, IntS6, Invadolysin, Inx2, Inx3, Ip259, IP3K1, IP3K2, Ip6k, IPIP, iPLA2-VIA, Ir60b, Irc, Ire1,
Irk3, Iru, Isha, Iswi, Itgbn, ITP, Itpr, jagn, jar, Jarid2, Jasper, jdp, jet, Jhbp6, JhI-26, jigr1, JIL-1, JMJD7, Jon65Ai, jp, Jra, jumu, Jupiter, jvl, Kah,
Kap-alpha3, Kap3, Kat60, kay, Kdm2, Kdm3, Kdm4B, kdn, Keap1, Kebab, kek2, kek4, kek5, kel, kermit, Khc, Khc-73, kibra, kirre, kis, klar, Klp10A, Klp64D, Klp98A, Kmn2,
kmr, koi, kon, Kr-h2, kra, kraken, Krn, KrT95D, ksh, kst, kug, kuk, kuz, kz, l(1)G0320, l(2)05714, l(2)gd1, l(2)gl, l(2)k09022, l(2)k10201, l(3)05822, l(3)72Dn, l(3)73Ah, l(3)neo38, l(3)psg2,
Lac, lace, lama, LamC, Lamp1, Lamtor1, LanA, LanB1, LanB2, larp, Larp4B, Larp7, Lasp, lawc, lbk, Ldh, lds, lectin-22C, lectin-28C, Letm1, LeuRS-m, Lgr4, lig, lili, lilli,
Lim1, Lime, lin, lin-28, lin-52, Lint-1, Lipt2, Lk6, lmd, Lmpt, lncRNA:CR30055, lncRNA:CR31044, lncRNA:CR31781, lncRNA:CR32218, lncRNA:CR33963, lncRNA:CR34335, lncRNA:CR41257, lncRNA:CR42549, lncRNA:CR42646, lncRNA:CR42657, lncRNA:CR42861, lncRNA:CR42862, lncRNA:CR43130, lncRNA:CR43242, lncRNA:CR43256
